Organism: Homo sapiens
Source: Enrichr library DepMap CRISPR GeneDependency CellLines 2023
Set type: genes whose CRISPR knockout reduces the fitness of a cancer cell line
Resource: https://depmap.org/

Genes (499):
PPP4R3A, HEMK2, CAST, GGNBP2, CLCC1, PICALM, HAPLN2, UBC, YWHAZ, NSMCE1, VEZT, DCP2, METTL15, ZNF273, ANKRD49, WDR36, CEPT1, MATR3, TXNRD1, INPP5K, NAA38, FUBP1, RNF40, PSMD10, FCHO2,
FANCD2, NDUFB4, GLRX3, MT1F, RBM10, GRK2, PIK3CA, MPDU1, GATAD2A, ASS1, AIFM1, FAM185A, JMJD6, SCAF1, CADM4, TEDC2, EHMT2, RNF168, BRCA2, CTC1, KATNB1, RRP36, XRCC2, LENG8, MUCL1,
CASC3, RABIF, KRTAP4-9, RFC1, PTCD1, MED24, PPP6C, LST1, USP32, EGFR, FAAP24, EEFSEC, SNAI2, CPM, HSD17B12, KLHL11, PRDM10, PCNP, C1QBP, TIPRL, SLC33A1, TNFAIP3, H3-4, RPL6, MCMBP,
E2F1, SNRPD3, INTS15, CXCL1, USE1, VMA21, CDCA3, MTERF3, GTSE1, VTI1B, JUNB, BNIP3, CIMIP2A, DTX2, UFM1, SLX9, HAPSTR1, TRAPPC13, ODR4, AGO3, UFSP2, ALG10B, FAF2, STT3A, TRAPPC2L,
EMC2, ALG5, RRAGA, RPSA, LCE1F, RPL15, SVBP, SULT1A1, NCOA4, METTL1, VDAC2, NRDC, RPS2, RTRAF, POLR1D, HBS1L, CPAP, HMGCLL1, CDC25B, FERMT1, STAMBP, SUMO2, ELOF1, GOLGA7, PPP6R3,
GCN1, TUBE1, RICTOR, TYW1B, ZNF486, BRD7, SHLD2, DDI2, DCTN1, ACSL3, MAPRE1, TADA2A, UBE2T, HIBCH, DDX1, DDRGK1, EDF1, PPP2R2A, GPATCH1, RBM12, PFDN4, KAT2A, TFAP4, TAPT1, ARMC10,
SPAG5, GJA3, NGLY1, CTDSPL2, ESCO2, CAB39, PILRB, LEMD3, MRPL23, PDCL3, SMIM7, ADAT2, TUBB4B, DDX19A, CEP85, NSRP1, DNAJA1, SEC62, RAB10, BRAP, ENDOG, ZNF593, EHMT1, C1D, EIF4H,
C19orf25, LAGE3, SLC25A38, HSF1, RABGEF1, TEN1, CCP110, RAB43, GET1, ZNF322, DSTN, DMRTC2, NASP, TP63, BTBD7, PNRC2, EAF1, NRBF2, ZC3H13, DCAF15, ANXA9, CCNC, H2BC26, TGFBRAP1, MED19,
RPL36A, CCM2, TENT4B, CDK6, VPS4A, CNOT9, CAMLG, IPPK, CPAMD8, TKT, FAM91A1, RNASEH2A, ATP5MC2, KDM1A, ZCCHC7, TEDC1, ORC3, DROSHA, GPI, ZNF143, RSPH9, MRPL17, LCN1, PQBP1, CXADR,
UFL1, EIF5B, ASCC1, EXOC8, LEMD2, UBE4B, UBA6, FAM25A, FANCI, EMC1, BRCA1, ARHGEF7, TOR2A, AQP7, KIF2C, CACYBP, TECR, RPL23A, SPECC1L, RPL21, DPM1, VPS45, HNRNPF, CYFIP1, TCERG1,
ANKRD52, KRT8, FARS2, BRAT1, TRNAU1AP, MIX23, ZNHIT1, USP1, TIMM17A, NFRKB, TRIP13, GOT2, NPM1, C18ORF21, NR2C2AP, MTRF1L, ITGB1, UBA5, AMBRA1, NAA35, ERI1, STN1, PSTK, INTS13, CTDNEP1,
ATP6V0E1, PTP4A1, RMND5A, ALG6, CHTF18, DOLPP1, TNPO1, TUBA3C, TRAF2, RPRD2, GOLT1B, POM121, RNF114, KIF15, WAC, KIFBP, GLI1, GOSR1, USP18, PSMD9, MYBL2, RTTN, NFKBIA, FAM50A, NFATC2IP,
DUXA, PTPN1, CEBPD, USP17L10, MPHOSPH8, CKS2, FANCM, SOX9, KCTD9, PPME1, TAF1D, FLII, TSEN34, MED15, C2orf76, SFTA2, COG2, AZGP1, LIN9, RBSN, TSLIG3B, PLEKHM1, YLPM1, WDR70, JPT1,
SKIC2, RPL35A, THAP12, RAB5C, LLPH, ELL2, TYW1, VPS16, CHTF8, SMS, NSUN5, TRAM1L1, CHD1, ARID4B, RAD54L, WBP4, H3C1, NSMCE4A, LARP1, TUBD1, CYB5B, THOC6, ATXN10, NSMCE2, INS,
RPL7L1, ZNF285, FKBPL, TADA3, BECN1, SLC2A1, PIK3R4, UGT2B15, CDK8, ASCC3, RBM34, SPRR1B, BCL2L12, ZEB2, CKAP2, PSMC3IP, RCOR1, RHOA, PCDHA4, CDK5RAP3, CCDC12, SMG1, PRDX2, UBE2V1, HSP90AA1,
ZZZ3, INTS14, UAP1, INTS10, RALGAPA1, BIRC2, MITD1, CUL2, SPTSSA, CASTOR2, ENO1, LIN54, MED7, YPEL1, UFC1, TLN1, MANBAL, TIPARP, CWC25, TRIM28, ABHD11, STIP1, INTS4, NUP35, CEP97,
MRPS17, PNKP, BTAF1, GGT1, KDM8, PRG4, ASB6, ABRAXAS1, SAFB, NPEPPS, EEF1A1, CAPRIN1, RNASEK, ADAT3, VPS54, COXFA4, CXCL2, NAF1, HSPA13, LCE2C, BARD1, CBLL1, EFR3A, RCN2, ATP23,
CYP4F2, IGLON5, NAA30, LGALS9, POLR1G, OLFML3, EIF5AL1, WDR73, TRMT6, MRE11, RPL13A, DDA1, LAMTOR4, SOCS3, SFR1, TACC3, KIF18B, COIL, TBL2, AKTIP, CCDC51, PTPN12, ZW10, ZNF90, TNNT2,
COQ2, ANKRD65, HSPA14, KRTAP21-1, KPNA2, RPS10, TUBB2B, CHMP1B, MTIF2, KCTD10, MED10, TPRKB, DNAJC30, MCPH1, NUP37, IMMT, DERL1, ZNF730, YEATS2, HUS1, PTTG1, KLF5, DICER1, UNC50, LAIR1,
FCGR1A, FAAP100, SETD2, RCC1L, INHBE, POLR3D, PRPF39, ATG9A, SNAP29, WAPL, RAB6A, PTDSS1, DPM3, SIGLEC11, RHOC, TBL1XR1, CYB5R4, SRRM2, CENPP, RRN3, GLMN, E2F3, TOX4, TIMM50

Gene set: JHU-029
